Organism: Homo sapiens
Source: Harmonizome dataset DisGeNET Gene-Disease Associations
Set type: disease
Association: gene-disease associations curated from genetic association studies
Measurement: genetic association by data aggregation from genome-wide association and other genetic association studies

Genes (14):
- AHSA1 (activator of HSP90 ATPase activity 1)
- AIMP2 (aminoacyl tRNA synthetase complex interacting multifunctional protein 2)
- CASP3 (caspase 3)
- CCM2 (CCM2 scaffold protein)
- CRK (CRK proto-oncogene, adaptor protein)
- GRAP2 (GRB2 related adaptor protein 2)
- KRIT1 (KRIT1 ankyrin repeat containing)
- MAPK1 (mitogen-activated protein kinase 1)
- MAPK14 (mitogen-activated protein kinase 14)
- PDCD10 (programmed cell death 10)
- POLDIP2 (DNA polymerase delta interacting protein 2)
- RAP1B (RAP1B, member of RAS oncogene family)
- RAP2A (RAP2A, member of RAS oncogene family)
- RNF19A (ring finger protein 19A, RBR E3 ubiquitin protein ligase)

Gene set: Cerebral Cavernous Malformations 3
Link: https://www.disgenet.org/browser/0/1/0/C1864040
